Organism: Homo sapiens
Source: Harmonizome dataset GO Molecular Function Annotations 2023
Set type: molecular function
Association: gene-molecular function associations from curated gene annotations
Measurement: association by literature curation

Genes (15):
- LY6G6D (lymphocyte antigen 6 family member G6D)
- LY6H (lymphocyte antigen 6 family member H)
- TMEM35A (transmembrane protein 35A)
- SLURP1 (secreted LY6/PLAUR domain containing 1)
- SPDYE11 (speedy/RINGO cell cycle regulator family member E11)
- SLURP2 (secreted LY6/PLAUR domain containing 2)
- PATE4 (prostate and testis expressed 4)
- LYNX1 (Ly6/neurotoxin 1)
- LYPD6 (LY6/PLAUR domain containing 6)
- LYPD6B (LY6/PLAUR domain containing 6B)
- LYPD1 (LY6/PLAUR domain containing 1)
- LY6E (lymphocyte antigen 6 family member E)
- GPIHBP1 (glycosylphosphatidylinositol anchored high density lipoprotein binding protein 1)
- LY6G6E (lymphocyte antigen 6 family member G6E (pseudogene))
- CDK5 (cyclin dependent kinase 5)

Gene list: acetylcholine receptor regulator activity
Interacting (directly or indirectly) with acetylcholine receptors such that the proportion of receptors in the active form is changed. (Gene Ontology, GO_0030548)
Link: http://amigo.geneontology.org/amigo/term/GO:0030548
